Organism: Homo sapiens
Source: miEAA, miRWalk Pathways mature

microRNAs (7):
hsa-miR-93-3p, hsa-miR-185-5p, hsa-miR-335-5p, hsa-miR-1226-3p, hsa-miR-7-5p, hsa-miR-99a-5p, hsa-miR-193b-3p

microRNA set: hsa00471 D Glutamine and D glutamate metabolism
